PMC4750214-12885 2016 2136 MOESM2 ESM.xlsx-Sheet4-Up-regulated
Homo sapiens, Enrichr library Rummagene signatures

Study: PMC4750214
Set type: gene sets mined from supplementary tables of open-access papers
Resource: https://rummagene.com/

Labelled up (63):
- XRCC2 (X-ray repair cross complementing 2)
- RAB6B (RAB6B, member RAS oncogene family)
- ANKS4B (ankyrin repeat and sterile alpha motif domain containing 4B)
- HPS6 (HPS6 biogenesis of lysosomal organelles complex 2 subunit 3)
- ONECUT2 (one cut homeobox 2)
- TRIM58 (tripartite motif containing 58)
- ZNF784 (zinc finger protein 784)
- AKR1C3 (aldo-keto reductase family 1 member C3)
- RORC (RAR related orphan receptor C)
- SAMD13 (sterile alpha motif domain containing 13)
- RETREG1 (reticulophagy regulator 1)
- ROR1 (ROR family WNT receptor 1)
- DPM3 (dolichyl-phosphate mannosyltransferase subunit 3, regulatory)
- LDHD (lactate dehydrogenase D)
- INHBB (inhibin subunit beta B)
- SH3BP5L (SH3 binding domain protein 5 like)
- CAPZA3 (capping actin protein of muscle Z-line subunit alpha 3)
- CCR6 (C-C motif chemokine receptor 6)
- N4BP1 (NEDD4 binding protein 1)
- RHOJ (ras homolog family member J)
- EXTL3 (exostosin like glycosyltransferase 3)
- PRPF19 (pre-mRNA processing factor 19)
- AKR1C1 (aldo-keto reductase family 1 member C1)
- SCN2A (sodium voltage-gated channel alpha subunit 2)
- KCNJ12 (potassium inwardly rectifying channel subfamily J member 12)
- TCEAL5 (transcription elongation factor A like 5)
- GNAL (G protein subunit alpha L)
- ANXA6 (annexin A6)
- KCNJ3 (potassium inwardly rectifying channel subfamily J member 3)
- ATP13A4 (ATPase 13A4)
- PAQR5 (progestin and adipoQ receptor family member 5)
- PAG1 (phosphoprotein membrane anchor with glycosphingolipid microdomains 1)
- AKR1B10 (aldo-keto reductase family 1 member B10)
- NNAT (neuronatin)
- FOXD1 (forkhead box D1)
- PIGZ (phosphatidylinositol glycan anchor biosynthesis class Z (Gwada blood group))
- PKMYT1 (protein kinase, membrane associated tyrosine/threonine 1)
- SIX2 (SIX homeobox 2)
- AKR1B15 (aldo-keto reductase family 1 member B15)
- CBX2 (chromobox 2)
- RXFP4 (relaxin family peptide/INSL5 receptor 4)
- AKR1C4 (aldo-keto reductase family 1 member C4)
- BIRC5 (baculoviral IAP repeat containing 5)
- TEDC1 (tubulin epsilon and delta complex 1)
- KCNJ18 (potassium inwardly rectifying channel subfamily J member 18)
- PANK1 (pantothenate kinase 1)
- NDRG2 (NDRG family member 2)
- ABCA9 (ATP binding cassette subfamily A member 9)
- ZNF212 (zinc finger protein 212)
- GDPD2 (glycerophosphodiester phosphodiesterase domain containing 2)
- HIC1 (HIC ZBTB transcriptional repressor 1)
- AKR1C2 (aldo-keto reductase family 1 member C2)
- PPP2R3A (protein phosphatase 2 regulatory subunit B''alpha)
- RRM2 (ribonucleotide reductase regulatory subunit M2)
- CHRNA10 (cholinergic receptor nicotinic alpha 10 subunit)
- SLC2A6 (solute carrier family 2 member 6)
- ZNF593 (zinc finger protein 593)
- FZR1 (fizzy and cell division cycle 20 related 1)
- KCTD17 (potassium channel tetramerization domain containing 17)
- NR5A2 (nuclear receptor subfamily 5 group A member 2)
- MAP3K10 (mitogen-activated protein kinase kinase kinase 10)
- HMOX2 (heme oxygenase 2)
- BDH1 (3-hydroxybutyrate dehydrogenase 1)
